Gene list: coro2a
Organism: Homo sapiens
Source: Harmonizome dataset GeneRIF Biological Term Annotations
Set type: biological term
Association: gene-biological term associations from literature-supported statements describing functions of genes
Measurement: association by literature curation
coronin, actin binding protein, 2A. This gene encodes a member of the WD repeat protein family. WD repeats are minimally conserved regions of approximately 40 amino acids typically bracketed by gly-his and trp-asp (GH-WD), which may facilitate formation of heterotrimeric or multiprotein complexes. Members of this family are involved in a variety of cellular processes, including cell cycle progression, signal transduction, apoptosis, and gene regulation. This protein contains 5 WD repeats, and has a structural similarity with actin-binding proteins: the D. discoideum coronin and the human p57 protein, suggesting that this protein may also be an actin-binding protein that regulates cell motility. Alternative splicing of this gene generates 2 transcript variants. [provided by RefSeq, Jul 2008] (NCBI Entrez Gene Database, 7464)

Genes (2):
- CORO2A (coronin 2A)
- RFLNA (refilin A)
